Transcription factor: SKOR1 (SKI family transcriptional corepressor 1)
Species: Homo sapiens
Database: ChEA3 tissue library, breast
Content: genes co-expressed with the factor in samples of this tissue

Co-expressed genes (300):
MAGEA7P, TUBBP8, RP11-272J7.6, IGHV3-57, RP11-726G23.11, OR2T1, RP11-586K12.5, HMGA1P7, AC006499.4, IGKV1OR2-3, ECEL1P1, HMHB1, OR51A9P, CSH1, SNAI1P1, RP4-775D17.1, GAPDHP49, CTD-3051L14.13, DPP3P1, NANOS2, RP4-659I19.1, BPIFC, FAM166AP9, RP11-485B17.9, CSH2,
RP3-358H7.1, APOL5, RP11-745K9.2, RP11-282M16.1, RP11-615J4.4, OR51A6P, AC006499.5, ZYG11AP1, TRAV22, RP11-537I16.2, OR51C4P, RP11-145A3.4, CTB-60E11.12, AC092570.3, RP11-231P20.6, CTD-2183H9.7, TMEFF2, AC018880.1, AQP7P3, RP11-944L7.6, CTD-2224J9.7, ARF4P3, CRYGC, SERPINA13P, MAGEB3,
KRT18P29, HAUS1P3, PGBDF, CCND2P1, RPL35P9, RP11-1315F8.2, IFIT1P1, KRT18P15, AC006509.4, ZNF169, AVP, CELP, WFDC5, RP11-195F19.5, STK31, FAM231C, CH17-53B9.4, MTCO2P31, OR4F21, RANP7, CDX1, SMARCE1P2, RP11-192I24.1, RP11-364B14.3, CCDC42,
AC009948.7, RABAC1, CPA1, POM121L8P, DRD5P1, RP3-431A14.4, DRD5, RP3-468B3.4, CTD-2299I21.1, RP11-14J7.7, PSAPL1, RP11-63P12.2, CT47A1, RP11-72M10.5, WDR95P, BTF3L4P1, ZNF534, ST13P6, RP11-326I11.1, VN1R7P, RP11-460B17.1, RP11-598D12.4, OR4K4P, RP11-374I15.1, AC009303.3,
TGFBR3L, FAM166AP2, RP11-549A6.1, AC013467.1, AKNAD1, FERRY3, RPL14P5, CLDN24, CYP2C61P, AQP7P4, MEF2AP1, BTF3L4P4, OR52J2P, OTUD7A, TERF1P3, RP11-323K10.1, ANKRD62, PRDX3P2, AC019178.2, DYNLL1P4, THAP2, TVP23BP1, TBC1D3P2, OR10G7, SERPINA9,
IGLV3-29, DIPK1C, POM121L1P, PRR23D1, SETP21, RP11-157E21.2, PRR23D2, FCHO1, OR5P4P, RP11-529I21.2, PPIAP10, RP11-244F12.1, AC007016.3, GPR32P1, RP11-1006G14.5, UNC119, PEX12, RP11-244E17.1, CRP, RP11-864N7.1, CAMKMT, SLC2A6, KRTAP5-2, RP13-565O16.2, PLA2G2C,
IPMKP1, MRTFA, FAM90A13, CTC-463N11.1, BRS3, GOLGA8T, ELK2AP, HNRNPA1P43, GNPATP, KRT84, OR4A8, GML, CNGA4, CLUHP4, RP11-386I14.2, OR5K1, NHLH2, RP11-421N10.1, TRBV4-2, FTLP12, SMIM43, RP11-454P7.3, SIDT1, OXT, AC009477.7,
ELK2BP, RHO, RP11-690I21.1, RP11-1223D19.5, TMA16, HMGB3P10, HPCAL4, PUDPP2, KCNK17, OR4D11, PIK3IP1, HSPA8P20, NAA16, ALK, OSM, C10orf71, CTD-2008P7.6, RAB1C, MCCD1P1, AC004066.2, AANAT, TRBV6-2, LRRTM3, TOR2A, DHH,
ANGPTL5, RP11-424E7.3, TRIM53BP, RP11-390M11.1, RRN3P2, AOX3P, RP11-320N7.1, RP11-266L9.3, EEF1GP4, TRBV6-3, OPALIN, OXCT2P1, MMP21, DNAH7, RP11-382D8.5, ELOCP18, AP000647.3, RP11-567G24.1, RP1-19N1.1, PLK5, OR10G4, BCAP31P2, NKX3-2, AC092646.1, U66059.29,
SH3RF3, GALP, GPR84, AC006033.22, LDLRAD2, RPS17P15, SLCO1A2, RP11-64K10.1, EBLN1, KLHDC8A, HNRNPA1P66, PSG8, AC009945.4, CT55, P2RX5, OR52W1, RP11-350D23.4, FP325317.1, CLXN, RP5-905H7.7, RP11-793L10.1, IL17RA, EI24P3, PSTPIP1, CYP4F3,
SP9, MMP20, AIPL1, POU5F1B, STK10, SLC9C2, SH3D19, RP11-90H3.1, RP11-140C5.3, RP11-114H7.2, ESRRB, NAA30, RP11-744D14.1, AKAP1, ARSLP1, ESRRAP1, OR4M1, ICE2P2, OR4C6, TRIM54, KIR2DP1, RP11-736N17.11, KRTAP10-7, RP5-878I13.1, UBE2S,
WNT1, TRIM43CP, CYP26C1, BCAN, TAS1R1, CCDC120, CSTP2, ZBTB22, RP11-24M17.5, RPL11P5, KB-1396H2.2, FAM166AP10, RNF19BPX, FAM90A12, SULT1A4, COL23A1, EIF3G, GPR32, ASB9P1, OR4A40P, RPL23AP87, RP11-468O2.1, RP11-708J19.3, KRT8P41, SLC26A9
